Organism: Homo sapiens
Source: DGIdb

Targets (7):
- GCLM (glutamate-cysteine ligase modifier subunit): NCI
- GSTM1 (glutathione S-transferase mu 1): NCI
- BAX (BCL2 associated X, apoptosis regulator): NCI
- GSTP1 (glutathione S-transferase pi 1): NCI
- PIK3CG (phosphatidylinositol-4,5-bisphosphate 3-kinase catalytic subunit gamma): NCI
- NQO1 (NAD(P)H quinone dehydrogenase 1): DTC
- NFE2L2 (NFE2 like bZIP transcription factor 2): DTC

Compound: SULFORAPHANE
